# angle-closure glaucoma

Organism: Caenorhabditis elegans
Source: Alliance of Genome Resources disease annotations
Evidence codes: IEA electronic annotation

A glaucoma characterized by closure of the anterior chamber angle such that aqueous outflow is blocked and the intraocular pressure becomes inappropriately elevated leading to optic nerve damage and visual field loss. Angle-closure glaucoma has symptom progressive peripheral vision loss, decreased vision, and pain, redness, and headache in acute cases. Angle closure glaucoma can be caused by anatomically narrow angle, injury to the trabecular meshwork, and injuries to the anterior chamber, such as neovascularization and uveitis.

Associated genes (9):
- aptf-1 (Transcription factor aptf-1): implicated via orthology, IEA based on Tfap2b (Mmu)
- aptf-2 (Transcription factor aptf-2): implicated via orthology, IEA based on Tfap2b (Mmu)
- ctl-1 (Catalase-2): implicated via orthology, IEA based on CAT (Hsa)
- ctl-2 (Peroxisomal catalase 1): implicated via orthology, IEA based on CAT (Hsa)
- ctl-3 (Catalase): implicated via orthology, IEA based on CAT (Hsa)
- gst-10 (Glutathione S-transferase P 10;glutathione transferase): implicated via orthology, IEA based on GSTM1 (Hsa)
- gst-23 (Glutathione S-transferase): implicated via orthology, IEA based on GSTM1 (Hsa)
- K03B8.6 (uncharacterized protein): implicated via orthology, IEA based on MMP9 (Hsa)
- mthf-1 (putative methylenetetrahydrofolate reductase (NADPH)): implicated via orthology, IEA based on MTHFR (Hsa)

Further genes annotated to more specific terms (5):
- sma-6 (Serine/threonine-protein kinase receptor sma-6)
- myrf-1 (Myelin regulatory factor homolog 1, N-terminal)
- apc-2 (Anaphase-promoting complex subunit 2)
- cle-1 (Collagen alpha-1(XVIII) chain;Endostatin domain-containing protein;Fibronectin type-III domain-containing protein)
- myrf-2 (Myelin regulatory factor homolog 2, N-terminal)

Identifier: DOID:13550
Synonyms: ACG - angle-closure glaucoma; angle closure glaucomas; closed-angle glaucoma; Narrow-Angle Glaucoma; Narrow-Angle Glaucomas; narrow cleft glaucoma
Parent terms: is a glaucoma
Child terms with annotated genes: primary angle-closure glaucoma (5)
